GO term: slow endocytic recycling
Species: Macaca mulatta
Database: Gene Ontology annotations
Description: The directed movement of membrane-bounded vesicles from deep (non-peripheral) compartments endocytic compartments back to the plasma membrane where they are recycled for further rounds of transport.
Identifier: GO:0032458
Parent terms: is a endocytic recycling
Aspect: biological process
Evidence codes: IEA electronic annotation

Genes annotated directly (2):
- MICALL1 (MICAL like 1): involved in, IEA
- VPS13B (vacuolar protein sorting 13 homolog B): involved in, IEA
